Organism: Homo sapiens
Source: Gene Ontology annotations
Aspect: biological process
Evidence codes: IDA direct assay

Genes annotated directly (1):
- AURKB (aurora kinase B): involved in, IDA PMID:28751710

GO term: positive regulation of lateral attachment of mitotic spindle microtubules to kinetochore
Any process that activates or increases the frequency, rate or extent of lateral attachment of mitotic spindle microtubules to kinetochore.
Identifier: GO:1905116
Synonyms: up regulation of lateral attachment of mitotic spindle microtubules to kinetochore; up-regulation of lateral attachment of mitotic spindle microtubules to kinetochore; upregulation of lateral attachment of mitotic spindle microtubules to kinetochore
Parent terms: is a positive regulation of attachment of mitotic spindle microtubules to kinetochore; is a regulation of lateral attachment of mitotic spindle microtubules to kinetochore
Regulates: positively regulates lateral attachment of mitotic spindle microtubules to kinetochore
